# nucleoid

Organism: Homo sapiens
Source: Harmonizome dataset COMPARTMENTS Text-mining Protein Localization Evidence Scores
Set type: cellular component
Association: protein-cellular component associations from automated text-mining of biomedical literature
Measurement: association by text-mining

The region of a virus, bacterial cell, mitochondrion or chloroplast to which the nucleic acid is confined. (Gene Ontology, GO_0009295)

Genes (553):
TFAM, POLG, MT-ATP8, TWNK, HVCN1, NPTX2, UCN, CS, NDC1, GJB2, DGUOK, COX6CP4, TYMP, OGG1, NRF1, COX4I1, MTERF1, TFB2M, SLC26A4, POLG2, RRM2B, MPV17, SSBP1, POLRMT, SOD2,
SUCLA2, PPARGC1A, RAG1, TFB1M, MFN2, PTGS1, PPARG, FAM20C, TK2, INS, SURF1, NDUFA1, DNAH8, SUCLG1, ARHGAP21, FXN, SLC25A4, MFN1, OPA3, MUTYH, RPS3, GJB3, CTNNA2, EDNRB, OPA1,
LRBA, GNB1, LIG3, ACO2, SCAI, SIRT1, SCO2, TP53, WFS1, ANOS1, TRMU, CAT, TOP1MT, UNG, STAB2, SRY, NDUFS2, AMELY, GJB6, GABPB1, TOP1, AMELX, DCK, UCP2, TK1,
MSH2, HLA-DQA1, NDUFS1, LRPPRC, COX10, CASP3, BAX, TMEM70, PIF1, GPX1, TCEA1, UCP1, DNM1L, COX5B, EEF1A1, SYPL1, ZFY, NDUFA5, GPX4, SIRT3, PUS1, EEF1A1P6, NDUFV1, EXOG, GPX5,
RNASEH2A, GAPDH, SCO1, ENDOG, COX8A, HGS, RPS11, COX5A, TRMT10C, NDUFA9, GCK, FIS1, CTU2, RPS14, DUS3L, IMMT, INSC, MRPS12, MC1R, NDUFAF5, NEIL1, MGME1, MRM1, PPRC1, APOE,
COXFA4, ELAC2, ACTG1, LIG1, HSPD1, COX7A1, KLHL17, RAG2, GSTT4, GSTT1, UCP3, LONP1, MTPAP, LIG4, ACTB, CFAP410, GFM1, AIFM1, OTOF, TIMM8A, ZFX, CD4, PNPT1, NDUFS7, CRYZ,
NDUFAF1, TDP1, AVPR2, COX15, GSTM1, RNASEH1, COX6A1, C1D, MRM2, GPI, HK2, NTHL1, PHB1, DHODH, PTCD1, SERAC1, HADH, HSPA4, MRPL11, MDH2, CASP9, ESRRA, LARS1, RIDA, DARS2,
MPI, APEX2, NDUFV2, TLR9, JAG2, ATP5PO, PTCD2, ALDH2, TNF, PDHA1, PARP1, MDH1, PRRC2A, NUDT1, AKT1, NOS3, RECQL4, SDHC, NDUFS3, NDUFS4, PRDX3, MRPL43, FH, PINK1, NAA35,
MTHFR, CYP2E1, DECR1, PDSS1, HMOX1, NDUFS8, NDUFB3, NDUFA11, HNF1A, APOLD1, RPS13, ATPAF2, MRPL12, MTO1, CBS, BCS1L, MRPS7, HLA-DPB1, NDUFC2, PPARA, FEV, DNTT, FBXL4, PID1, TERT,
CLPX, UST, NOTCH3, YARS2, FGA, ZNF410, CFH, SUPV3L1, MRM3, CCL1, BCL2L1, HIBCH, HTR2A, FST, RAD52, PRIM1, GABPA, REV3L, TOP3A, DHFR, PPARGC1B, F13B, DENR, MLH1, SDHD,
TMBIM6, AARS1, RPS5, SLC25A38, COX6B1, NDUFB8, XRCC1, HLA-C, GARS1, HIF1A, FABP3, RPS12, RMND1, ATP5F1A, CLPP, SPG7, NDUFA7, ADH4, HES4, ATM, HES2, UQCRFS1, MYH14, AGK, BRCA1,
GDAP1, RGMB, CYCS, CTU1, ATXN3, PHB2, NOTCH4, TIMM23, SULT4A1, DAP3, IDH2, GFER, NDUFAF6, PRORP, HNMT, SIRT4, RPL10, DOK1, HERC2, PPA2, PARL, SIRT5, CLPB, ERCC2, HTT,
TRMT1, ATP5PD, POLI, ADH1B, ALLC, RPF2, NFYC, IRS1, SLC25A2, ST6GALNAC1, PTEN, LARS2, ERAL1, MCAT, IGFL2, PPY2P, PABPC5, IARS1, ABCB7, GGN, NCR2, MTERF3, MGAM, SREBF1, RBP3,
PHETA1, SOX13, TRPC4AP, LATS1, EYA1, DNMT3B, GCG, COX7A2, MRPL38, MRTO4, EXO1, POU3F4, ACSM4, METAP1D, MRPL27, SIX1, RNASE1, NDUFC1, LINC00207, LEP, RNF14, OTC, GOLPH3, CREB1, AFG3L2,
CCL16, RAD50, RBBP9, DNAJA3, RPS2, TACO1, COX11, DNM1, BNIP3, METTL17, TPI1, MPV17L2, NDUFA8, SDHB, C1QL3, SRBD1, UPP1, ACAD9, MPIG6B, YME1L1, ATAD3A, MTOR, AGA, SIRT7, INPP1,
WDR36, MRPS5, COG8, HK1, MRPL18, TEFM, NDUFS6, TMPRSS13, ALB, LETM2, FEN1, DNASE1L1, SACS, ATAD1, VSX2, PDPN, CALCR, LCLAT1, MYOC, BAHCC1, NOA1, VIRMA, MTERF2, FPR3, PHKA2,
FBF1, POU5F1, NDUFAF2, SLIRP, AMPD1, POMC, COX16, PFKM, PNKP, DNPH1, MGMT, MFF, DMD, MAP3K12, ALAS2, NDUFB9, HOGA1, IDH1, IGF1, H1-1, DAZ2, SIRT6, PC, CHCHD10, RPL5,
CMPK1, TSPO, MRPL47, RPS19, CELA3A, TENT4A, DAZ1, RPL19, ABCB8, HSD17B10, HTRA2, UNK, DTYMK, IL6, MSH6, CLEC3A, OPTN, RPTOR, ACE, IRF2BP1, CARD17P, MRPS10, CHRDL2, KRTAP1-3, ACADVL,
CHML, DHFR2, RPF1, VARS1, MRPL2, COX18, SIRT2, RARS2, C1QTNF6, TUFM, SRPX2, CLEC2B, DDX21, PPIF, FGF21, LRCH4, CLEC10A, CR1, UQCRC1, ATIC, MTRF1, PURA, SLC19A2, LDHB, CMPK2,
IBA57, DNA2, FOXJ3, PIDD1, GZMM, NLRP3, APTX, DNASE1L2, BCL2, DNAJC19, OAZ3, ATP5F1E, NPS, TMEM126B, ESR2, NME3, SLC29A3, RAD51, LAD1, TIMM44, CNR1, NDUFB1, LMX1B, PRKCI, APP,
MRPL37, MAOB, LMNA, COX6C, WRN, KRTAP1-1, OR1L6, PIGY, LYZ, NANOG, ATP9B, OGDH, FRY, NME4, GH2, PARK7, DNMT3A, SLC25A6, ESX1, MRPS11, MYH6, NDUFAF3, CHCHD1, CSNK2A1, YY1,
DHX30, ELK3, KIN, PAF1, TAPBP, NPR1, ELF3, SLC27A1, SLBP, RRM1, AADACL3, H2AC20, H2AC18, H2AC19, TBP, MATK, TRH, CWC15, GUSB, NIPSNAP2, JUN, MIRLET7B, PGAM2, LDB3, LRRK2,
BECN1, APEX1, SLC25A27
